Organism: Mus musculus
Source: Gene Ontology annotations
Aspect: molecular function
Evidence codes: EXP inferred from experiment; IBA biological aspect of ancestor; IDA direct assay; IEA electronic annotation; ISO sequence orthology; ISS sequence or structural similarity

Genes annotated directly (3):
- Has2: enables, IDA PMID:10455188; IDA (part of hyaluronan biosynthetic process; occurs in plasma membrane) PMID:10455188; IEA; ISS; 2 more
- Has3: enables, IDA PMID:10455188; IDA (part of hyaluronan biosynthetic process; occurs in plasma membrane) PMID:10455188; EXP PMID:16014622; IDA PMID:9060470; 3 more
- Has1: enables, IDA PMID:10455188; IDA (part of hyaluronan biosynthetic process; occurs in plasma membrane) PMID:10455188; IDA PMID:10617644; IDA (part of hyaluronan biosynthetic process; occurs in plasma membrane) PMID:8626618; 2 more

GO term: hyaluronan synthase activity
Catalysis of the reaction: UDP-D-glucuronate + UDP-N-acetyl-D-glucosamine = [beta-N-acetyl-D-glucosaminyl-(1->4)-beta-D-glucuronosyl-(1->3)](n) + 2n UDP.
Identifier: GO:0050501
Parent terms: is a UDP-glycosyltransferase activity; is a hexosyltransferase activity
